Organism: Homo sapiens
Source: Gene Ontology annotations
Aspect: biological process
Evidence codes: IBA biological aspect of ancestor; IC inferred by curator; IDA direct assay; IEA electronic annotation; IMP mutant phenotype; ISS sequence or structural similarity; NAS non-traceable author statement; TAS traceable author statement

Genes annotated directly (31):
- CARTPT (CART prepropeptide): involved in, IEA
- CCL5 (C-C motif chemokine ligand 5): involved in, IDA PMID:23979485
- RFX6 (regulatory factor X6): involved in, IMP PMID:20148032; IEA
- NEUROD1 (neuronal differentiation 1): involved in, IC PMID:10545951
- ENSA (endosulfine alpha): acts upstream of or within, IDA PMID:9653196
- KCNA5 (potassium voltage-gated channel subfamily A member 5): involved in, TAS PMID:1986382
- RFX3 (regulatory factor X3): involved in, ISS; IEA; ISS PMID:20413507
- MTNR1B (melatonin receptor 1B): involved in, IMP PMID:20668700; IBA
- G6PC2 (glucose-6-phosphatase catalytic subunit 2): involved in, IMP PMID:20668700
- IL1B (interleukin 1 beta): involved in, IDA PMID:8383325
- KCNJ11 (potassium inwardly rectifying channel subfamily J member 11): involved in, IMP PMID:15115830
- IL6R (interleukin 6 receptor): involved in, NAS PMID:29508109
- TFAP2B (transcription factor AP-2 beta): involved in, IMP PMID:15940393; IMP PMID:19325541
- SSTR5 (somatostatin receptor 5): involved in, IBA
- CPT1A (carnitine palmitoyltransferase 1A): involved in, IEA
- TNF (tumor necrosis factor): involved in, IDA PMID:8383325
- GCK (glucokinase): involved in, IMP PMID:20668700; IBA
- CELA2A (chymotrypsin like elastase 2A): involved in, IDA PMID:31358993
- IL6ST (interleukin 6 cytokine family signal transducer): involved in, NAS PMID:29508109
- GIPR (gastric inhibitory polypeptide receptor): involved in, TAS PMID:20081857
- NOS2 (nitric oxide synthase 2): involved in, IMP PMID:8383325
- PICK1 (protein interacting with PRKCA 1): involved in, IMP PMID:29768204
- ABCC8 (ATP binding cassette subfamily C member 8): involved in, TAS; IEA
- STX1A (syntaxin 1A): involved in, TAS PMID:15537656
- IFNG (interferon gamma): involved in, IDA PMID:8383325
- SNAP25 (synaptosome associated protein 25): involved in, TAS PMID:15537656
- SLC16A1 (solute carrier family 16 member 1): involved in, IEA
- GIP (gastric inhibitory polypeptide): involved in, TAS PMID:20081857; IEA
- SLC8B1 (solute carrier family 8 member B1): involved in, IDA PMID:23056385
- IL6 (interleukin 6): involved in, IDA PMID:22037645; NAS PMID:29508109
- GCG (glucagon): involved in, IDA (part of intracellular glucose homeostasis) PMID:22037645; ISS

Genes annotated directly: involved in, ISS (4):
BMAL1, PER2, PPP3CB, UQCC2

Genes annotated directly: involved in, ISS; IEA (7):
- ALOX5 (arachidonate 5-lipoxygenase)
- CLOCK (clock circadian regulator)
- EIPR1 (EARP complex and GARP complex interacting protein 1)
- HADH (hydroxyacyl-CoA dehydrogenase)
- HNF4A (hepatocyte nuclear factor 4 alpha)
- SLC25A22 (solute carrier family 25 member 22)
- SYT7 (synaptotagmin 7)

Complexes and other annotated entities (1):
- Interleukin-6 sIL6R-mIL6ST receptor-ligand trans-signalling complex: involved in, NAS PMID:29508109

Further genes annotated to more specific terms (110):
- PRKACG (protein kinase cAMP-activated catalytic subunit gamma)
- NADK (NAD kinase)
- ZBED6 (zinc finger BED-type containing 6)
- FOXO1 (forkhead box O1)
- FFAR1 (free fatty acid receptor 1)
- MIDN (midnolin)
- REST (RE1 silencing transcription factor)
- PRKN (parkin RBR E3 ubiquitin protein ligase)
- CACNA2D1 (calcium voltage-gated channel auxiliary subunit alpha2delta 1)
- NR0B2 (nuclear receptor subfamily 0 group B member 2)
- PDE8B (phosphodiesterase 8B)
- PIM3 (Pim-3 proto-oncogene, serine/threonine kinase)
- TRPM4 (transient receptor potential cation channel subfamily M member 4)
- NNAT (neuronatin)
- PPARD (peroxisome proliferator activated receptor delta)
- MLXIPL (MLX interacting protein like)
- UCP2 (uncoupling protein 2)
- PDX1 (pancreatic and duodenal homeobox 1)
- PSMD9 (proteasome 26S subunit, non-ATPase 9)
- UCN3 (urocortin 3)
- TUNAR (transmembrane neural differentiation associated intracellular calcium regulator)
- EFNA5 (ephrin A5)
- RAPGEF3 (Rap guanine nucleotide exchange factor 3)
- STXBP4 (syntaxin binding protein 4)
- NR1H4 (nuclear receptor subfamily 1 group H member 4)
- IRS2
- SRI (sorcin)
- MCU (mitochondrial calcium uniporter)
- INHBB (inhibin subunit beta B)
- BAIAP3 (BAI1 associated protein 3)
- ABCA12 (ATP binding cassette subfamily A member 12)
- GNAS (GNAS complex locus)
- MYRIP (myosin VIIA and Rab interacting protein)
- ADRA2A (adrenoceptor alpha 2A)
- ADCY5 (adenylate cyclase 5)
- HLA-DRB1 (major histocompatibility complex, class II, DR beta 1)
- ADCY8 (adenylate cyclase 8)
- KLF7 (KLF transcription factor 7)
- GPER1 (G protein-coupled estrogen receptor 1)
- NMU (neuromedin U)
- GPLD1 (glycosylphosphatidylinositol specific phospholipase D1)
- BLK (BLK proto-oncogene, Src family tyrosine kinase)
- ACSL4 (acyl-CoA synthetase long chain family member 4)
- PLA2G6 (phospholipase A2 group VI)
- SIRT6 (sirtuin 6)
- OXCT1 (3-oxoacid CoA-transferase 1)
- SRRM3 (serine/arginine repetitive matrix 3)
- EPHA5 (EPH receptor A5)
- NR1D1 (nuclear receptor subfamily 1 group D member 1)
- SLC30A8 (solute carrier family 30 member 8)
- AACS (acetoacetyl-CoA synthetase)
- TRPA1 (transient receptor potential cation channel subfamily A member 1)
- CAPN10 (calpain 10)
- PRKACB (protein kinase cAMP-activated catalytic subunit beta)
- DRD2 (dopamine receptor D2)
- ABAT (4-aminobutyrate aminotransferase)
- DOC2B (double C2 domain beta)
- CACNG4 (calcium voltage-gated channel auxiliary subunit gamma 4)
- OSBP (oxysterol binding protein)
- ADRA2C (adrenoceptor alpha 2C)
- IRS1
- BMP8A (bone morphogenetic protein 8a)
- CASR (calcium sensing receptor)
- ARRB1 (arrestin beta 1)
- SLC2A2 (solute carrier family 2 member 2)
- JAGN1 (jagunal vesicle mediated transporter 1)
- LRRC8A (leucine rich repeat containing 8 VRAC subunit A)
- SLC9B2 (solute carrier family 9 member B2)
- NKX6-1 (NK6 homeobox 1)
- HNF1A (HNF1 homeobox A)
- BAD (BCL2 associated agonist of cell death)
- SOX4 (SRY-box transcription factor 4)
- GNAZ (G protein subunit alpha z)
- CAMP (cathelicidin antimicrobial peptide)
- RPH3AL (rabphilin 3A like (without C2 domains))
- MRGPRE (MAS related GPR family member E)
- ISL1 (ISL LIM homeobox 1)
- ALDOA (aldolase, fructose-bisphosphate A)
- JAK2 (Janus kinase 2)
- NPFF (neuropeptide FF-amide peptide precursor)
- PRKCA (protein kinase C alpha)
- GHRL (ghrelin and obestatin prepropeptide)
- FOXA2 (forkhead box A2)
- TM7SF3 (transmembrane 7 superfamily member 3)
- STX4 (syntaxin 4)
- CCN3 (cellular communication network factor 3)
- CDK16 (cyclin dependent kinase 16)
- RBP4 (retinol binding protein 4)
- GLUD1 (glutamate dehydrogenase 1)
- TCF7L2 (transcription factor 7 like 2)
- C2CD2L (C2CD2 like)
- TRPM5 (transient receptor potential cation channel subfamily M member 5)
- SIRT3 (sirtuin 3)
- GPRC6A (G protein-coupled receptor class C group 6 member A)
- SIRT4 (sirtuin 4)
- CHGA (chromogranin A)
- PCK2 (phosphoenolpyruvate carboxykinase 2, mitochondrial)
- KCNK16 (potassium two pore domain channel subfamily K member 16)
- GNAO1 (G protein subunit alpha o1)
- DYNLL1 (dynein light chain LC8-type 1)
- PRKACA (protein kinase cAMP-activated catalytic subunit alpha)
- BRSK2 (BR serine/threonine kinase 2)
- NLGN2 (neuroligin 2)
- RAPGEF4 (Rap guanine nucleotide exchange factor 4)
- KCNB1 (potassium voltage-gated channel subfamily B member 1)
- RAC1 (Rac family small GTPase 1)
- CD38 (CD38 molecule)
- TARDBP (TAR DNA binding protein)
- SYBU (syntabulin)
- FAM3D (FAM3 metabolism regulating signaling molecule D)

GO term: regulation of insulin secretion
Any process that modulates the frequency, rate or extent of the regulated release of insulin.
Identifier: GO:0050796
Parent terms: is a regulation of protein secretion; is a regulation of peptide hormone secretion
Regulates: regulates insulin secretion
Child terms with annotated genes: positive regulation of insulin secretion (82); negative regulation of insulin secretion (31); regulation of insulin secretion involved in cellular response to glucose stimulus (56)
